# TRAPPII protein complex

Organism: Candida albicans SC5314
Source: Gene Ontology annotations
Aspect: cellular component
Evidence codes: IBA biological aspect of ancestor

A complex that mediates intra-Golgi traffic, Golgi exit, endosome-to-Golgi traffic, and the trafficking of autophagy proteins from Golgi to the phagophore assembly site. Binds to a component of the COPI coat. In yeast it includes the following subunits: Bet3 (as homodimer), Bet5, Tca17, Trs20, Trs23, Trs31, Trs33, Trs65, Trs120, Trs130. The whole complex is thought to dimerize with itself.

Genes annotated directly (3):
- CAALFM_C105320CA (uncharacterized protein): part of, IBA
- CAALFM_C405790WA (transport protein particle complex II subunit): part of, IBA
- CAALFM_CR10390WA (TRAPP subunit): part of, IBA

Identifier: GO:1990071
Parent terms: is a TRAPP complex; part of endosome; part of Golgi apparatus
